regulation of leukocyte migration
Macaca mulatta, Gene Ontology annotations

Any process that modulates the frequency, rate, or extent of leukocyte migration.

Identifier: GO:0002685
Synonyms: regulation of immune cell migration; regulation of leucocyte migration
Parent terms: is a regulation of immune system process; is a regulation of cell migration
Regulates: regulates leukocyte migration
Child terms with annotated genes: negative regulation of leukocyte migration (29); positive regulation of leukocyte migration (100); regulation of leukocyte chemotaxis (85); regulation of cellular extravasation (26); regulation of mononuclear cell migration (97); regulation of neutrophil migration (31); regulation of eosinophil migration (3)
Aspect: biological process
Evidence codes: IEA electronic annotation

Genes annotated directly (3):
- ANXA1 (annexin A1): involved in, IEA
- CXCR3 (C-X-C motif chemokine receptor 3): involved in, IEA
- PTPN22 (protein tyrosine phosphatase non-receptor type 22): involved in, IEA

Further genes annotated to more specific terms (150):
- A0A5F7ZLK6
- ABL1 (ABL proto-oncogene 1, non-receptor tyrosine kinase)
- ADAM10 (ADAM metallopeptidase domain 10)
- ADAM17 (ADAM metallopeptidase domain 17)
- ADAM8 (ADAM metallopeptidase domain 8)
- ADTRP (androgen dependent TFPI regulating protein)
- AGER (advanced glycosylation end-product specific receptor)
- AIF1 (allograft inflammatory factor 1)
- AIRE (autoimmune regulator)
- AKIRIN1 (akirin 1)
- AKT1 (AKT serine/threonine kinase 1)
- ANO6 (anoctamin 6)
- APOD (apolipoprotein D)
- APP (amyloid beta precursor protein)
- ASCL2 (achaete-scute family bHLH transcription factor 2)
- BCR (BCR activator of RhoGEF and GTPase)
- BST1 (bone marrow stromal cell antigen 1)
- C1QBP (complement C1q binding protein)
- C3AR1 (complement C3a receptor 1)
- C5 (complement C5)
- C5AR1 (complement C5a receptor 1)
- C5AR2 (complement C5a receptor 2)
- CALR (calreticulin)
- CAMK1D (calcium/calmodulin dependent protein kinase ID)
- CCL1 (C-C motif chemokine ligand 1)
- CCL19 (C-C motif chemokine ligand 19)
- CCL21 (C-C motif chemokine ligand 21)
- CCL28 (C-C motif chemokine ligand 28)
- CCL3 (chemokine (C-C motif) ligand 3)
- CCL5 (C-C motif chemokine ligand 5)
- CCL7 (C-C motif chemokine ligand 7)
- CCN3 (cellular communication network factor 3)
- CCR1 (C-C motif chemokine receptor 1)
- CCR2 (C-C motif chemokine receptor 2)
- CCR6 (C-C motif chemokine receptor 6)
- CCR7 (C-C motif chemokine receptor 7)
- CD300A (CD300a molecule)
- CD69 (CD69 molecule)
- CD74 (CD74 molecule)
- CD81 (CD81 molecule)
- CD9 (CD9 molecule)
- CD99 (CD99 molecule)
- CHST2 (carbohydrate sulfotransferase 2)
- CMKLR1 (chemerin chemokine-like receptor 1)
- CREB3 (cAMP responsive element binding protein 3)
- CSF1 (colony stimulating factor 1)
- CSF1R (colony stimulating factor 1 receptor)
- CX3CL1 (C-X3-C motif chemokine ligand 1)
- CX3CR1 (C-X3-C motif chemokine receptor 1)
- CXCL10 (C-X-C motif chemokine ligand 10)
- CXCL13 (C-X-C motif chemokine ligand 13)
- CXCL17 (C-X-C motif chemokine ligand 17)
- DAPK2 (death associated protein kinase 2)
- DNM1L (dynamin 1 like)
- DOCK8 (dedicator of cytokinesis 8)
- DPP4 (dipeptidyl peptidase 4)
- DUSP1 (dual specificity phosphatase 1)
- EDN2 (endothelin 2)
- EDN3 (endothelin 3)
- EMILIN1 (elastin microfibril interfacer 1)
- F2RL1 (F2R like trypsin receptor 1)
- F7 (coagulation factor VII)
- FADD (Fas associated via death domain)
- FPR2 (formyl peptide receptor 2)
- FUT7 (fucosyltransferase 7)
- FUT9 (fucosyltransferase 9)
- GAS6 (growth arrest specific 6)
- GCNT1 (glucosaminyl (N-acetyl) transferase 1)
- GCSAM (germinal center associated signaling and motility)
- GCSAML (germinal center associated signaling and motility like)
- GDF15 (growth differentiation factor 15)
- HOXA7 (homeobox A7)
- ICAM1 (intercellular adhesion molecule 1)
- IL12A (interleukin 12A)
- IL23A (interleukin 23 subunit alpha)
- IL27RA (interleukin 27 receptor subunit alpha)
- IL33 (interleukin 33)
- ITGB3 (integrin subunit beta 3)
- JAM2 (junctional adhesion molecule 2)
- JAM3 (junctional adhesion molecule 3)
- KLRK1 (killer cell lectin like receptor K1)
- LGALS3 (galectin 3)
- LGMN (legumain)
- LOC100427967 (galectin-9)
- LOC106993942 (galectin-9B)
- LOC106995376 (CD99 antigen)
- LRCH1 (leucine rich repeats and calponin homology domain containing 1)
- LYN (LYN proto-oncogene, Src family tyrosine kinase)
- LYVE1 (lymphatic vessel endothelial hyaluronan receptor 1)
- MADCAM1 (mucosal vascular addressin cell adhesion molecule 1)
- MAPK1 (mitogen-activated protein kinase 1)
- MAPK3 (mitogen-activated protein kinase 3)
- MCU (mitochondrial calcium uniporter)
- MDK (midkine)
- MIA3 (MIA SH3 domain ER export factor 3)
- MMP14 (matrix metallopeptidase 14)
- MOSPD2 (motile sperm domain containing 2)
- MPP1 (MAGUK p55 scaffold protein 1)
- MRGPRX2 (MAS related GPR family member X2)
- MSN (moesin)
- MSTN (myostatin)
- MTUS1 (microtubule associated scaffold protein 1)
- NCKAP1L (NCK associated protein 1 like)
- OXSR1 (oxidative stress responsive kinase 1)
- P2RY12 (purinergic receptor P2Y12)
- P4HB (prolyl 4-hydroxylase subunit beta)
- PADI2 (peptidyl arginine deiminase 2)
- PERP (p53 apoptosis effector related to PMP22)
- PGF (placental growth factor)
- PLA2G7 (phospholipase A2 group VII)
- PLCB1 (phospholipase C beta 1)
- PLVAP (plasmalemma vesicle associated protein)
- PTGER4 (prostaglandin E receptor 4)
- PTK2B (protein tyrosine kinase 2 beta)
- PTN (pleiotrophin)
- PYCARD (PYD and CARD domain containing)
- RAC1 (Rac family small GTPase 1)
- RAC2 (Rac family small GTPase 2)
- RARRES2 (retinoic acid receptor responder 2)
- RHOA (ras homolog family member A)
- RIPK3 (receptor interacting serine/threonine kinase 3)
- SELE (selectin E)
- SELP (selectin P)
- SERPINE1 (serpin family E member 1)
- SLC8B1 (solute carrier family 8 member B1)
- SLIT2 (slit guidance ligand 2)
- SPI1 (Spi-1 proto-oncogene)
- SPN (sialophorin)
- ST3GAL4 (ST3 beta-galactoside alpha-2,3-sialyltransferase 4)
- STAP1 (signal transducing adaptor family member 1)
- STK10 (serine/threonine kinase 10)
- STK39 (serine/threonine kinase 39)
- SWAP70 (switching B cell complex subunit SWAP70)
- THBS4 (thrombospondin 4)
- THY1 (Thy-1 cell surface antigen)
- TMEM102 (transmembrane protein 102)
- TNFAIP6 (TNF alpha induced protein 6)
- TNFRSF14 (TNF receptor superfamily member 14)
- TNFSF18 (TNF superfamily member 18)
- TREM2 (triggering receptor expressed on myeloid cells 2)
- TRPV4 (transient receptor potential cation channel subfamily V member 4)
- VEGFA (vascular endothelial growth factor A)
- VEGFB (vascular endothelial growth factor B)
- VEGFC (vascular endothelial growth factor C)
- VEGFD (vascular endothelial growth factor D)
- WASL (WASP like actin nucleation promoting factor)
- WNK1 (WNK lysine deficient protein kinase 1)
- WNT5A (Wnt family member 5A)
- XG (Xg glycoprotein)
- ZP3 (zona pellucida glycoprotein 3)
